peptide-O-fucosyltransferase activity
Sus scrofa, Gene Ontology annotations

Catalysis of the transfer of an alpha-L-fucosyl residue from GDP-beta-L-fucose to the serine hydroxy group of a protein acceptor.

Identifier: GO:0046922
Parent terms: is a fucosyltransferase activity; is a catalytic activity, acting on a protein
Aspect: molecular function
Evidence codes: IBA biological aspect of ancestor; IEA electronic annotation

Genes annotated directly (4):
- POFUT1 (protein O-fucosyltransferase 1): enables, IEA; IBA
- POFUT2 (protein O-fucosyltransferase 2): enables, IEA; IBA
- POFUT3 (protein O-fucosyltransferase 3): enables, IEA
- POFUT4 (protein O-fucosyltransferase 4): enables, IEA
